GO term: L-phosphoserine phosphatase activity
Species: Pseudomonas aeruginosa PAO1
Database: Gene Ontology annotations
Description: Catalysis of the reaction: O-phospho-L-serine + H2O = L-serine + phosphate, on a free amino acid.
Identifier: GO:0036424
Parent terms: is a phosphatase activity
Aspect: molecular function
Evidence codes: IBA biological aspect of ancestor; IDA direct assay; IEA electronic annotation

Genes annotated directly (4):
- thrH (phosphoserine phosphatase): enables, IDA PMID:14699121; IBA; IEA
- PA5547 (hypothetical protein): enables, IBA
- PA1089 (hypothetical protein): enables, IBA
- PA4960 (phosphoserine phosphatase): enables, IEA; IBA
